Organism: Homo sapiens
Source: DISEASES (Jensen lab), knowledge channel; confidence from 1 to 5

Genes annotated directly (1):
- CFTR (CF transmembrane conductance regulator): confidence 5, MedlinePlus

Term: congenital bilateral absence of vas deferens
A male infertility that is characterized by bilateral absence of the vas deferens resulting in obstroctive azoospermia and male infertility.
Identifier: DOID:0111862
Synonyms: absence of vas deferens; absent vasa; CAVD; CBAVD; congenital absence of vas deferens; congenital aplasia of vas deferens
Parent terms: is a X-linked monogenic disease; is a physical disorder; is a azoospermia
